Organism: Rattus norvegicus
Source: Alliance of Genome Resources disease annotations
Evidence codes: IEA electronic annotation

Associated genes (1):
- Sh2d1a (SH2 domain containing 1A): implicated via orthology, IEA based on SH2D1A (Hsa), Sh2d1a (Mmu)

Disease: X-linked lymphoproliferative syndrome 1
A lymphoproliferative syndrome characterized by severe immune dysregulation after viral infection that may manifest as severe or fatal mononucleosis, acquired hypogammaglobulinema, hemophagocytic lymphohistiocytosis, and/or malignant lymphoma and that has material basis in X-linked mutation in the SH2D1A gene on chromosome Xq25.
Identifier: DOID:0060705
Synonyms: SH2D1A-RELATED CONDITION; X-LINKED LYMPHOPROLIFERATIVE DISEASE DUE TO SH2D1A DEFICIENCY; XLP1
Parent terms: is a lymphoproliferative syndrome; is a X-linked recessive disease
